PMC6275040 F1
Homo sapiens, Enrichr library PFOCR Pathways 2023

Study: PMC6275040
Set type: genes read from a pathway figure of a published paper
Resource: https://pfocr.wikipathways.org/

Genes (10):
- SMAD2 (SMAD family member 2)
- SMOC1 (SPARC related modular calcium binding 1)
- SMAD3 (SMAD family member 3)
- SMAD5 (SMAD family member 5)
- SMAD1 (SMAD family member 1)
- TGFB1 (transforming growth factor beta 1)
- LRG1 (leucine rich alpha-2-glycoprotein 1)
- SMAD4 (SMAD family member 4)
- TGFB2 (transforming growth factor beta 2)
- TGFB3 (transforming growth factor beta 3)
